Organism: Arabidopsis thaliana
Source: Gene Ontology annotations
Aspect: molecular function
Evidence codes: IBA biological aspect of ancestor; IDA direct assay

Genes annotated directly (1):
- CDEF1 (GDSL-like Lipase/Acylhydrolase superfamily protein): enables, IDA PMID:19996150; IBA

GO term: cutinase activity
Catalysis of the reaction: cutin + H2O = cutin monomers.
Identifier: GO:0050525
Parent terms: is a carboxylic ester hydrolase activity
